# KIN (Kin17 DNA and RNA binding protein)

Organism: Homo sapiens
Source: ChEA3 tissue library, colon
Content: genes co-expressed with the factor in samples of this tissue

Co-expressed genes (300):
MCF2L2, ZNF716, ADGRD2, EML6, ZNF99, ZNF826P, GLB1L3, TBC1D7, BTBD7P1, RILPL1, ZNF667, CACNG8, CD300LD, KCNA7, CNDP1, ZNF225, ZKSCAN3, PGBD4, ZNF713, SLC1A6, RBM22P2, ZFP42, ETFBKMT, FBXO48, PKD1L2,
CLN5, PCDHA4, CCL16, CACNA1A, TCAF2, SEC14L6, MORN3, LMOD3, ZNF626, ZYG11A, CIMIP5, ZNF493, ZNF445, CYB5R5, OR4A49P, OLA1P3, CFAP251, CLLU1, NABP1, LCMT2, ZNF419, UNC45B, USP8, HNRNPA1P54, GABRG3,
C2orf81, CTCFL, TOGARAM2, SCRG1, PLEKHD1, FAM228B, SNTG1, CCDC144A, TMEM78, CDK4P1, AP006285.1, AP006285.2, KIF6, YWHAQP5, KLRD1, NPFFR1, KIR3DX1, ST8SIA5, SLC36A3, LCLAT1, GOLGA8IP, CASP14, OR7D2, ORC6, GRM6,
AP003068.18, RP11-583F2.1, RP11-74M13.4, SSTR2, AP4S1, RP11-99A14.1, SRD5A1, PINLYP, RP5-1000K24.2, MGAT4C, ZSCAN30, MTO1, SAG, KCNH5, TTC7B, ZNF568, OPA3, RHD, FBXO15, CHRNB4, ERVW-1, SLC4A5, AOX3P, TRPM8, ADAMTS16,
ZNF562, SV2B, KAT7, NANOG, BSND, CSPG4P12, PRDM14, SPATA6L, KARS1P3, C12orf60, SEPTIN14, SCD5, DRC8, KRTAP9-6, SFXN2, CFAP107, SLC22A2, CCDC30, GPR137C, CFAP69, ZNF891, TNFRSF9, CFAP221, ZNF382, SPATA31A7,
SPTLC3, KCNB1, ATAD3C, ZFP14, RP11-484L7.2, AVL9, HTN1, RP5-859M6.1, NOX5, ZNF26, CCDC122, FGF13, L2HGDH, GYG2P1, ZNF527, CYP4F8, ZNF37BP, PGBD2, TMC2, MTCO3P21, TCEANC2, TEX35, NEK5, RP11-484L7.1, PPP5D1P,
ZNF780A, RP11-58E21.1, ZNF483, LDHAL6CP, C2orf92, SEPTIN12, ACBD7, ZNF557, SLC19A4P, AC008132.13, NXNL2, INTU, CYP1A2, DNMT3A, LINC02898, NEGR1, IDO2, STRC, KYNU, SLC35E3, RP11-444E17.6, HRH4, TMEM213, ZNF233, XKR5,
ADAM32, RP11-451G4.2, SLC7A14, C2CD3, PSPN, TCF23, NOS2P3, PRR27, CFAP74, EFCAB6, CNR2, EFCAB12, SLC36A2, PLA2G4D, MTRFR, GALR1, MLANA, SLC24A2, CDC20B, SRARP, UNC13C, ZNF843, PDZD7, DENND2C, CTD-2206N4.4,
EPPIN, ACOXL, FAM227A, ZC3H11D, ATP6V0A2, PLEKHA5, CEP89, MYO15A, ASPA, VWA5B1, ZDHHC15, ZNF835, GNRHR2, ARHGAP28, CACNB4, ANKRD7, CTD-2554C21.2, GPALPP1, NANOGNB, PCDH15, TRMT9B, LIN28A, RP11-455G16.1, SULT1C5P, AGBL1,
RP11-169L17.3, NFX1, ADCY2, DNAL1, CYP27C1, TMEM116, BEND2, OPRM1, ZNF333, RP11-597G23.1, AP002962.1, ZNF542P, MROH2B, SLFN12L, RCN2, ZNF774, RP11-111M22.2, RAD51D, FAM153CP, TIGD1, PLA2G2C, RP11-44F14.1, CATSPERG, RP11-386I23.1, C1orf167,
SLC47A1, CPAMD8, TCTN1, PRND, ZNF471, WHAMMP2, MAGI2, LRRC69, POU5F2, WTIP, TTC34, AC110926.4, ZNF284, CSMD2, AC073333.1, CALN1, SLC4A8, RP11-453N18.1, IQCF3, RGSL1, CYP46A1, KCNJ14, SLITRK5, ARHGAP22, CEP126,
LUZP2, RP11-307A17.2, RP11-462B18.1, CCDC125, AC008072.1, STK31, XRCC2, SCAND2P, LRTM3, MOBP, RP11-294O2.1, UNC80, LGI1, WDR31, TRAPPC3L, CFAP299, FAM151B, TSPAN10, TMPRSS11B, TMEM68, GBP1P1, RP11-624J6.2, ZNF480, AL365202.1, RP11-217O12.1
